# mRNA export from nucleus in response to heat stress

Organism: Macaca mulatta
Source: Gene Ontology annotations
Aspect: biological process
Evidence codes: IBA biological aspect of ancestor; IEA electronic annotation

The directed movement of mRNA from the nucleus to the cytoplasm during a heat stimulus, a temperature stimulus above the optimal temperature for the organism; in particular, a process that enables an organism withstand exposure to temperatures that would otherwise lethally impair poly(A)+ mRNA-nucleus export.

Genes annotated directly (2):
- TPR (translocated promoter region, nuclear basket protein): involved in, IEA
- NUP160 (nucleoporin 160): involved in, IBA

Identifier: GO:0031990
Synonyms: mRNA export from cell nucleus during heat stress
Parent terms: is a mRNA export from nucleus; is a cellular response to heat; is a response to nitrogen compound
